Prostaglandin Synthesis and Regulation
Homo sapiens, miEAA, miRPathDB WikiPathways mature

microRNAs (5):
- hsa-miR-101-3p
- hsa-miR-124-3p
- hsa-miR-138-5p
- hsa-miR-199a-5p
- hsa-miR-206
